Organism: Homo sapiens
Source: UniBind robust binding sites (part 13 of 13)
Method: ChIP-seq peaks with a well-placed motif match, within 1000 bases of a transcription start site; from most of the collection's experiments

Genes with a site, most supported first, continued:
ENSG00000261761, ENSG00000288073, AC098680.2, TLR1, TLR6, RNU6-32P, ENSG00000249019, ENSG00000180610, AC095057.3, AC095057.2, RPL37P14, MIR4802, NSUN7, ENSG00000250906, RNU6-836P, UCHL1, UCHL1-DT, RPL12P20, ENSG00000249216, PHOX2B, DCAF4L1, BEND4, ENSG00000248283, AC111198.1, LINC02383,
LOC124900848, RNU6-412P, SLC10A4, ZAR1, OCIAD1-AS1, USP46-DT, LNX1-AS1, LOC100506444, AC105384.1, ENSG00000250815, PDGFRA, RN7SL424P, RN7SKP30, SPMAP2L, TXNDC9P1, LINC02429, LOC105377672, LINC02619, LINC02496, ENSG00000288567, LOC100131441, RNU2-40P, ENSG00000236562, RNU6-699P, ENSG00000250030,
TMPRSS11D, TMPRSS11BNL, ENSG00000291282, ENSG00000248639, ENSG00000248122, LOC100422189, LOC101930041, UGT2A3, UGT2A1, SULT1D1P, SULT1E1, SMR3B, ENAM-AS1, ENSG00000248641, CXCL6, PF4V1, ENSG00000250339, CXCL3, ENSG00000250356, AC096759.2, LOC124900891, RPL36AP18, CCDC158, ENSG00000288888, LOC100421142,
ENSG00000221711, ENSG00000248926, HMGB1P44, ENSG00000248117, GK2, LOC100419739, PRKG2-AS1, ENSG00000248543, RNU6-499P, ENSG00000234568, AC124016.2, TMEM150C, SCD5, RNU6-615P, AC073840.1, RPL30P5, AC104063.1, RPL3P13, ENSG00000250202, HSD17B13, SPARCL1, SPP1, NAP1L5, ENSG00000248019, SNCA-AS1,
ENSG00000187653, KRT19P6, AC093810.1, UNC5C, ENSG00000271474, AC108515.1, ENSG00000250293, ENSG00000260641, C4orf54, DDIT4L-AS1, RNU7-151P, CENPE, TACR3, AC004047.1, RNU6-635P, LINC02503, TET2, RNU6-553P, AC096564.2, RN7SL55P, CFI, ENSG00000285330, ZNF969P, ENPEP, PITX2,
ENSG00000249519, RTEL1P1, MIR8082, RNU1-138P, RN7SL184P, ENSG00000251308, AC106892.1, ENSG00000291201, AC097173.2, AC025741.1, ENSG00000250344, RNU6-948P, KIAA1191P1, IL21-AS1, BBS12, ENSG00000273007, ENSG00000250322, LINC01091, AC093591.2, ENSG00000289243, ENSG00000280059, AC096711.2, LINC01256, AC110751.1, PCDH10,
PCDH10-DT, EEF1A1P35, AC107463.1, LINC00499, ENSG00000248305, MGAT4D, ENSG00000280262, UCP1, RN7SL152P, AC108019.2, ENSG00000250835, AC097658.2, AC097658.3, FREM3, LOC100419356, HHIP, HHIP-AS1, LOC124900792, MIR548G, ENSG00000251418, AC108168.1, ENSG00000251482, RNA5SP168, SNORD73B, AC080078.2,
MIR3140, MIR4453HG, MIR4453, RNF175, LOC100419960, DCHS2, LOC100422640, FGA, NDUFB2P1, ENSG00000249692, AC096736.1, ENSG00000280284, GLRB, RNU6-582P, ENSG00000279994, LOC124900922, RAPGEF2, RPS14P7, APELA, LOC391713, LOC100420385, ENSG00000250725, AC079349.1, RN7SL776P, RN7SKP188,
RNU6-1336P, ENSG00000279384, HPF1, AC084866.2, LINC02275, AC074254.2, RN7SL253P, GALNT7, GALNT7-DT, RPL5P11, LOC105377543, AC022325.2, ENSG00000289392, GPM6A-AS1, WDR17, ENSG00000289520, HAFML, ENSG00000249084, RNA5SP173, AC020551.1, NDUFB5P1, AC079766.1, ENSG00000254233, MIR3945HG, RPSAP70,
ADAM20P3, ZFP42, FAUP3, DUX4L8, PLEKHG4B, AC122719.3, NKD2, ENSG00000250417, AC091891.1, ENSG00000289075, ENSG00000250716, LOC105374625, AC106799.1, HMGB3P3, LINC02145, UBE2QL1, ENSG00000285689, AC091912.3, AC091965.4, TAS2R1, AC091838.1, ENSG00000279011, AC034229.4, LINC01513, ENSG00000250576,
LOC105374655, ENSG00000288967, LOC100420683, ENSG00000251112, DNAH5-AS1, ENSG00000287581, ENSG00000250182, MARK2P5, LOC124900945, AC020980.1, AC026790.1, AC026785.3, LINC02223, UBE2V1P12, RPL32P14, ENSG00000249557, ENSG00000248766, CDH18-AS1, GUSBP1, AC010445.1, ENSG00000245662, AC099499.1, ENSG00000279869, AC113347.4, CDH9,
PURPL, LOC100533667, DPPA3P12, ENSG00000259786, RPL19P11, AC022447.3, RPL9P17, RNU6-760P, LOC124900637, ENSG00000250672, ENSG00000215158, LOC100132524, LOC124901220, CAPSL, CAPSL-DT, UGT3A1, AC114277.1, SLC1A3-AS1, ENSG00000250455, ENSG00000248216, RNU6-1190P, AC034226.1, EGFLAM-AS2, ENSG00000248577, KRT18P56,
TTC33, SNORD72, CARD6, C7, ENSG00000248668, RPSAP38, ENSG00000249516, NIM1K, HCN1, AC112187.3, RNA5SP182, SLC60A2P1, PELO, ITGA1, AC025175.1, MIR581, ENSG00000279638, ENSG00000280159, ENSG00000287367, LOC124900976, AC034238.2, DDX4, RNU6-299P, RNA5SP184, ENSG00000251435,
AC106822.1, AC008786.1, KRT8P31, ENSG00000233847, ENSG00000251682, LINC03123, AC008877.1, ENSG00000241991, ENSG00000217416, HTR1A, RNU6-294P, LOC105379003, ENSG00000250313, LINC02242, CENPH, ENSG00000280187, CDK7, GTF2H2C, LOC100422013, LINC02056, ENSG00000248930, TMEM171, LOC101060067, RPL27AP5, SUMO2P5,
ENSG00000242198, LOC391798, RNA5SP186, ENSG00000251107, HMGB1P35, ALDH7A1P1, ENSG00000249372, ENSG00000254310, RPS3AP20, ENSG00000213755, LOC124900204, ANKRD34B, AC010623.1, ENSG00000251374, AC026782.2, SCARNA18, VCAN, RNU4-11P, EDIL3, EDIL3-DT, ENSG00000248674, AC010595.1, AC114971.1, ENSG00000250705, AC093281.1,
LDHBP3, LOC100533629, ENSG00000249175, SPATA9, ENSG00000251348, AC008592.2, MIR583HG, ENSG00000249746, RNU1-73P, YTHDF1P1, ENSG00000248202, ENSG00000250391, MTCYBP22, AC008948.1, SLCO4C1, GIN1, AC010406.1, RN7SKP122, KRT18P42, ENSG00000271849, ENSG00000253224, LOC124900207, TSLP, NREP-AS1, TMEM183AP6,
ENSG00000258864, ENSG00000249947, ENSG00000286839, AC008494.2, ENSG00000249026, LOC105379130, LVRN, ARL14EPL, SEMA6A-AS1, RPS17P2, LOC107986375, LINC02148, RN7SL174P, RNA5SP190, AC113418.1, FTMT, SNCAIP-AS2, KRT8P33, AC025465.2, AC025465.4, ENSG00000289458, AC025465.1, AC109464.2, SELENOTP2, AC010424.2,
PRRC1, CCDC192, ENSG00000250329, CHSY3, ENSG00000290020, ENSG00000234758, ACSL6-AS1, P4HA2-AS1, IL4, ENSG00000230612, ATP6V0E1P1, ENSG00000229738, ENSG00000288758, MIR1289-2, C5orf15, AC109454.2, RN7SL541P, C5orf24, MTCYBP18, MTND6P4, EPIST, NEUROG1, IL9, VTRNA2-1, Vault-3,
SMIM32, TRPC7, CTB-1I21.1, REEP2, EGR1, RNU6-572P, ENSG00000250692, ENSG00000283155, ENSG00000283602, PCDHA6, AC005609.5, PCDHAC1, PCDHB2, PCDHB7, AC005618.1, RN7SL68P, PCDHGC5, PCDH12, AC005592.1, RNU7-156P, ENSG00000225869, HMHB1, ENSG00000285605, RPL35AP17, ENSG00000239602,
ENSG00000277568, PPP2R2B, ENSG00000250343, JAKMIP2-AS1, SPINK14, MARCOL, AC114939.1, IL17B, ENSG00000249669, MIR145, RN7SL868P, ENSG00000241907, CSF1R, MYOZ3, ENSG00000250309, ZNF300P1, GM2A, ENSG00000290991, FAT2, LOC105378231, SPARC, AC011374.2, LINC01933, LINC01470, GRIA1,
MED7, ITK, AC008676.1, NIPAL4, ENSG00000285868, ADAM19, LSM11, ENSG00000253630, LINC02227, LOC124901122, LINC01932, LOC124900203, RNU4ATAC2P, ADRA1B, ENSG00000247699, ENSG00000270612, MIR3142HG, ENSG00000253236, LOC101927908, AC091820.2, ENSG00000289264, FBLL1, PANK3, DOCK2, ENSG00000289702,
LCP2, KCNIP1, GABRP, RANBP17, RN7SL623P, ENSG00000275038, LOC124900201, UBTD2, ENSG00000288737, RPL26L1, RPL26L1-AS1, MIR8056, AC008632.1, ENSG00000253959, LOC107986482, ENSG00000249031, AC008413.2, AC091393.2, HRH2, AC139493.2, ARL10, ENSG00000280139, SNCB, LINC01574, RPL21P60,
RGS14, ENSG00000248996, ENSG00000248943, AC106795.2, ENSG00000253698, ZNF354A, ADAMTS2, AC109479.3, ENSG00000253617, ENSG00000274716, ENSG00000250999, ENSG00000253908, ENSG00000248717, AC022413.2, ENSG00000231228, ENSG00000247049, AL035696.1, MARK2P18, FOXF2, MIR6720, ENSG00000280916, AL359852.2, ENSG00000271361, ENSG00000288612, RNA5SP201,
AL031963.1, ENSG00000270477, ENSG00000219992, ENSG00000279926, AL034376.2, PSMC1P11, MIR7853, MIR5683, AL162719.1, LOC105374901, ENSG00000219986, AL139095.5, ENSG00000219375, ENSG00000219294, AL359378.1, AL137220.1, ENSG00000183674, ENSG00000229401, MIR5689, ENSG00000238076, ENSG00000274541, AL139807.1, TMEM170B, LOC100130357, ENSG00000237786,
RN7SKP204, LINC01108, JARID2-AS1, RNU6-645P, ENSG00000289953, MIR4639, ENSG00000282024, AL137003.2, ENSG00000286885, ENSG00000283408, KRT18P38, BOLA2P3, PRL, LOC105374974, RPL6P18, ENSG00000214975, ENSG00000219682, H2BP5, H1-1, ENSG00000234816, H2BC3, H3C3, H3C4, H3C5P, H4C6,
H2AC10P, H2BC10, ENSG00000290789, BTN2A3P, VN1R13P, CDCA7P1, AL031118.1, CD83P1, LOC100131289, H2BC14, H2AC14, H4C12, H2BC16P, OR2B2, OR2W4P, OR2B8, AL358933.1, ZSCAN16-AS1, ENSG00000226314, ENSG00000176933, ZSCAN12, RNU2-45P, ENSG00000231162, COX8CP1, ENSG00000233366,
ENSG00000225864, HLA-F-AS1, ENSG00000227758, ENSG00000273340, AL645939.4, ENSG00000270896, ENSG00000231130, HLA-L, ENSG00000288805, HLA-E, FLOT1, ENSG00000272273, IER3, ENSG00000237775, POLR2LP1, ENSG00000204528, ENSG00000255899, USP8P1, ENSG00000229836, ENSG00000271581, ENSG00000228432, AL671883.3, MCCD1, SNORA38, ENSG00000291302,
ENSG00000204422, LY6G6D, ENSG00000255552, VWA7, NEU1, ENSG00000244255, CFB, PPT2, PPT2-EGFL8, LOC100507547, ENSG00000285085, NOTCH4, BTNL2, ENSG00000232080, COL11A2, MIR6834, SYNGAP1, LINC00336, CYCSP55, ENSG00000196114, TAF11, ENSG00000217004, MIR5690, ENSG00000220734, LHFPL5,
PNPLA1, RAB44, CPNE5, ENSG00000286672, ENSG00000229559, MIR4462, RNVU1-33, LOC124901525, ENSG00000218986, RPL23P6, TDRG1, UNC5CL, TREML2, TREM1, LOC124900222, RNU6-890P, PRPH2, AL035587.3, YIPF3, LINC01512, SPATS1, ENSG00000237530, LOC100420052, RNU6-754P, MEP1A,
RPL27AP7, ENSG00000278736, GLYATL3, CRISP2, ENSG00000279127, CRISP1, DEFB133, AL135908.1, PKHD1-AS1, ENSG00000216775, ENSG00000288014, LOC128092246, RN7SL244P, ENSG00000217527, ENSG00000218261, KLHL31, ENSG00000218143, TINAG, ENSG00000228231, RNU6-1023P, SACK1B, GFRAL, ENSG00000220725, ENSG00000219095, KIAA1586,
KHDRBS2-OT1, KHDRBS2, ENSG00000289911, ENSG00000262651, LOC100422587, AL357375.1, ZC3H11C, RNA5SP208, AL606923.2, COL19A1, LOC105377848, AL583856.2, ENSG00000262803, LOC124901508, LOC100132834, AL136164.1, ENSG00000279289, MIR4282, KHDC1L, ENSG00000235174, DDX43, OOEP, LOC101928516, LOC105377858, ENSG00000237174,
RPL26P20, ENSG00000220730, HTR1B, ENSG00000230309, LOC100419073, HMGN3-AS1, LCAL1, ENSG00000217786, ENSG00000279659, ENSG00000235357, ENSG00000216352, LOC124900219, LINC02542, PRSS35, SNAP91, RIPPLY2, AL139232.1, ENSG00000230852, MRAP2, TBX18, ENSG00000287294, ENSG00000280232, PKMP3, ENSG00000219190, RN7SKP209,
CGA, ENSG00000218313, C6orf163, ENSG00000213204, CFAP206, SPACA1, ENSG00000234426, GABRR1, ENSG00000220871, GJA10, ENSG00000224944, ENSG00000220908, GPR63, AL080316.1, ENSG00000216378, SIM1, LOC124900225, ENSG00000218173, AL357315.1, RNU6-1106P, ENSG00000284999, RNU6-344P, SOBP, RNU6-437P, ENSG00000227072,
GPR6, ENSG00000213150, SLC60A2, SLC60A2-DT, ENSG00000220506, AL008730.1, ENSG00000237234, AL357514.1, SOCS5P5, LOC124901497, ENSG00000288916, LINC02880, LINC02534, CALHM6, GPRC6A, RNA5SP214, RN7SKP51, MIR548B, ENSG00000219784, LOC100129422, ENSG00000277408, ENSG00000285941, RNA5SP216, ENSG00000217404, ENSG00000219284,
AL034349.1, RPL21P64, RNU6-861P, RPL5P21, TMEM244, AL583803.1, ENSG00000290067, TAAR1, ENSG00000218213, TCF21, CT69, AL445190.1, AL023693.1, HMGB1P17, NDUFS5P1, ENSG00000283265, TNFAIP3, ENSG00000237499, PBOV1, ENSG00000218499, ENSG00000272446, AL050338.1, MIR3668, ENSG00000288714, MIR4465,
GJE1, ENSG00000237494, ENSG00000270655, ENSG00000229036, ENSG00000257065, STX11, AL023806.2, GRM1, ENSG00000216811, ADGB, AL138916.2, AL031056.1, FABP12P1, AL078581.4, CCT7P1, ENSG00000216621, ENSG00000215094, ENSG00000219298, ENSG00000231120, LOC124901527, IYD, AL138733.2, AL356311.1, AL078582.2, AL078582.1,
ENSG00000217372, RPL27AP6, OPRM1, MTRES1P1, CLDN20, AL355297.3, LOC115308161, ENSG00000288910, AL391863.2, SYNJ2-IT1, AL139330.1, MIR7161, SYTL3, RNU6-293P, RSPH3, TAGAP-AS1, TAGAP, ENSG00000288845, FNDC1-IT1, SLC22A1, SLC22A2, PLG, AL109933.5, ENSG00000274903, AGPAT4,
ENSG00000286805, PACRG-AS2, AL445307.1, AL137005.1, ENSG00000288696, ENSG00000231654, ENSG00000291286, AL356123.1, ENSG00000237987, ENSG00000225879, ENSG00000223485, THBS2, LINC02519, LOC285804, ENSG00000273151, MIR339, AC073957.2, AC102953.2, AC074389.3, MIR4648, AC073316.1, SDK1-AS1, RNU6-215P, ENSG00000235944, ENSG00000291099,
RN7SL851P, AC004982.1, ENSG00000278446, ENSG00000224667, ENSG00000271253, AC011287.2, ENSG00000225816, MEOX2, AC005550.1, AC006041.1, AC005014.2, ENSG00000270593, RN7SKP266, AC004543.1, RPL21P75, RPS26P30, ENSG00000234513, AC005082.1, AC005082.2, ENSG00000232627, SNORD65C, RNU7-143P, STK31, AC003087.1, NPY,
PALS2, SPMIP4, NPVF, LOC124901858, ENSG00000234922, LOC124901604, AC005165.3, KIAA0087, ENSG00000280255, ENSG00000274396, ENSG00000274864, ENSG00000276771, ENSG00000277694, HOXA7, AC004080.17, ENSG00000236569, ENSG00000286478, JAZF1, ENSG00000234336, ENSG00000174495, AC005013.1, WIPF3, AC004691.1, ENSG00000250424, ADCYAP1R1,
PDE1C, SLC25A5P5, RPS29P14, NPSR1, NPSR1-AS1, ENSG00000287249, AC007652.2, MARK2P13, ELMO1-AS1, TRGVB, ENSG00000233854, ENSG00000106540, AC004837.3, ENSG00000237251, LOC100422519, ENSG00000233225, ENSG00000273444, INHBA-AS1, ENSG00000241057, ENSG00000239556, AEBP1, GCK, RPL32P18, RPL36AP27, NACAD,
ELK1P1, AC073325.1, LOC105375268, ENSG00000225507, ABCA13, ENSG00000285536, AC124014.1, LOC124900241, RPL7L1P2, AC005999.2, AC099681.3, FKBP9P1, ENSG00000233028, ENSG00000223559, MIR3147HG, MIR3147, ENSG00000280225, LINC02848, AC092634.4, ENSG00000213645, ZNF727, ENSG00000285544, ENSG00000232727, LOC124901656, MIR6839,
AC073210.3, ERV3-1, CCT6P3, INTS4P1, ENSG00000237026, ENSG00000229886, ENSG00000177418, TYW1, LOC100419458, LOC100967223, MIR3914-1, MIR3914-2, CALN1, PMS2P7, STAG3L3, FZD9, GTF2IRD1, GTF2I-AS1, ENSG00000277072, ENSG00000289346, ENSG00000290833, ENSG00000275121, GTF2IP1, ENSG00000279996, CCL26,
SNORA14A, ENSG00000230882, CCDC146, ENSG00000214439, ENSG00000291121, RNU6-530P, ENSG00000222024, LOC101927269, AC004023.1, ENSG00000231956, ABCB1, ENSG00000270812, LOC100419447, TEX47, AC002064.2, FAM237B, AC000058.1, AC000065.1, ENSG00000266794, CALCR, ENSG00000225898, TFPI2, ENSG00000234695, AC003092.1, RNU6-956P,
PON3, ENSG00000290101, DLX6, ENSG00000231764, MIR5692A1, AC093799.1, AC004522.4, LOC105375423, MIR4658, SPDYE3, ENSG00000289690, ENSG00000289691, ENSG00000225807, TFR2, ACTL6B, SERPINE1, MYL10, AC005072.1, AC005086.2, ENSG00000170409, ORAI2, AC073517.1, MIR5090, FAM185A, AC105052.5,
ENSG00000236848, ENSG00000289956, ENSG00000279482, PMPCB, DNAJC2, SLC26A5-AS1, ENSG00000225329, AC004917.1, ENSG00000225935, LOC124901861, RPL3P8, LRRN3, MTND6P24, MTCYBP24, ENSG00000180019, HRAT17, GPR85, ENSG00000236580, LINC01392, AC092590.1, TFEC, ENSG00000243243, AC106873.1, WNT2, ENSG00000234001,
CFTR-AS2, CTTNBP2, RPL18P4, RN7SKP277, ENSG00000233272, NDUFA5, ASB15, COX6A1P6, ENSG00000279419, GPR37, GRM8, ENSG00000240579, SND1-IT1, MIR129-1, ENSG00000281896, RNA5SP242, RNA5SP243, KCP, ENSG00000242162, RNY1P11, AC084864.1, LINC03008, ENSG00000270992, CPA2, AC007938.1,
MIR335, AC007938.2, RPL31P36, ENSG00000233263, ENSG00000236386, PLXNA4, LOC729998, MIR3654, RPS15AP23, BPGM, AC009542.1, STRA8, FAM180A, ENSG00000289600, AC078842.1, ENSG00000231931, ENSG00000233951, SVOPL, RNU6-1272P, KLRG2, ENSG00000285904, DENND11, PRSS37, ENSG00000290669, OR9A4,
MOXD2P, TRBV6-3, TRBV7-2, TRBV7-3, TRBV11-1, TRBV5-4, TRBV7-5, TRBV7-7, TRBV7-9, TRBJ2-1, TRBJ2-2, TRBJ2-2P, TRBJ2-3, TRBJ2-4, TRBJ2-5, TRBJ2-6, TRBJ2-7, FAM131B, OR2F2, OR2Q1P, OR6B1, OR2A25, ENSG00000284644, ENSG00000213210, LOC124901766,
ENSG00000234565, ZNF467, ENSG00000276538, REPIN1-AS1, GIMAP1, GIMAP1-GIMAP5, GIMAP5, TMEM176A, TMEM176B, NOS3, AC010973.1, AC010973.2, DRC11L, WDR86-AS1, MIR3907, CRYGN, RN7SL845P, LOC101929998, AC006019.2, ENSG00000289248, LOC105375589, RPL26P23, ENSG00000243479, AC004975.2, VIPR2,
ENSG00000229435, ZNF596, ENSG00000223508, AC004908.2, AC004908.3, AC136777.1, FBXO25, ENSG00000279852, DLGAP2, AF067845.1, MYOM2, ENSG00000289036, AC022068.1, ENSG00000275461, AC114550.3, RN7SL178P, ENSG00000289622, LOC124900259, ENSG00000233609, ENSG00000253887, MIR124-1HG, AC023385.1, AC079200.1, PRSS51, SOX7,
MIR1322, LOC101929269, GATA4, ENSG00000227203, AC107918.5, ENSG00000254527, ENSG00000284724, LOC100419761, MTMR7, SLC7A2-IT1, PSD3-AS1, ENSG00000253335, LZTS1, HR, HRURF, AC105206.1, POLR3D, MIR320A, PIWIL2, AC087854.1, AC037459.4, ENSG00000248235, CCAR2, AC105046.2, ENSG00000253125,
RN7SL303P, CHILL1, TNFRSF10C, SINHCAFP3, ENSG00000254002, STC1, AC023202.1, ENSG00000253813, SCARA3, ENSG00000253875, RNU6-1276P, AC025871.2, RNA5SP259, RNA5SP260, AC108449.2, LOC107986935, LINC00589, LOC101929470, LINC02209, MIR3148, AC090820.2, TUBBP1, AC068931.1, RNA5SP262, NRG1-IT3,
LOC124906685, AC124067.1, AC124067.2, AP006545.2, RNU6-988P, AC087623.3, AC087623.1, AC067817.2, AC108863.2, ENSG00000253233, ENSG00000253665, LOC105379388, SFRP1, GOLGA7, ENSG00000289514, LOC124900271, RPL17P30, ENSG00000253135, PLAT, AC090739.1, CHRNB3, ENSG00000254673, ENSG00000253884, ENSG00000255166, POTEA,
LINC00293, ENSG00000215177, LOC100420532, RNU6-295P, LOC101929268, ENSG00000253688, ENSG00000253455, CLXN, ENSG00000253810, AC012413.1, AC103769.1, AC064807.4, ST18, ENSG00000274295, AC022034.4, NREPP2, ENSG00000253667, RNU6ATAC32P, ENSG00000270275, SBF1P1, PENK, PENK-AS1, LOC101929488, RPL30P10, ENSG00000287301,
AC027698.1, AC105150.1, AC068389.2, ENSG00000255397, CLVS1, C1GALT1P3, ENSG00000237810, AC090577.1, AC120042.1, AC018953.1, BHLHE22, AC104232.2, LINC00251, LINC01299, ENSG00000272192, AC021321.2, CPA6, LOC107986951, SULF1, RPS18P11, RPS20P20, KCNB2, ENSG00000253784, AC022893.2, ENSG00000253564,
AC111149.1, ENSG00000253383, AC011632.2, RNU6-1220P, ENSG00000253919, ENSG00000261618, STMN2, ENSG00000253237, RNU6-1213P, RNU7-174P, AC022778.1, AC018616.1, PMP2, LOC101927141, ENSG00000254195, RNU6-1040P, ENSG00000254212, LOC100422614, AC011773.2, CA1, ENSG00000254380, LINC02849, LOC107986954, RPL32P4, CNBD1,
DCAF4L2, CALB1, C8orf88, AC087439.1, ENSG00000233778, AC022695.3, FLJ46284, RNA5SP274, AC120053.1, AC010834.3, LOC100128548, ENSG00000271349, AP003115.1, RPS23P1, SNORA72, ENSG00000245970, RNU6-703P, ENSG00000278914, RNU6-748P, AP003467.1, ENSG00000253415, ENSG00000229625, LOC100420057, AC018442.2, FBXO43,
GAPDHP62, MIR7705, AP001330.4, LOC100419977, LOC124901995, LOC124902079, LOC112268018, ODF1, ENSG00000250929, ENSG00000266289, DPYS, MIR548A3, ENSG00000253997, ENSG00000240271, RPL17P32, RSPO2, LOC644335, ENSG00000241385, RPSAP48, H2AZP7, AC022360.2, ENSG00000253271, AC084114.1, MAL2-AS1, MIR548AZ,
AC091563.1, COL14A1, SNTB1-AS2, ENSG00000239872, LINC02855, AC037486.1, LOC124902013, MIR4663, RNU6-628P, AC090193.1, AC135166.1, ENSG00000250727, TYW2, MIR6844, MIR4662B, MIR4662A, ENSG00000255313, AC100858.4, ENSG00000253111, ENSG00000250563, LOC105375750, CASC8, ENSG00000278324, RN7SKP226, LOC124902022,
LOC124900265, AC131568.1, ENSG00000200304, LOC124902026, ADCY8, ENSG00000258417, MIR7848, PTCSC1, CCN4, ENSG00000278454, MIR30B, ZYXP1, FAM135B, PEG13, MIR151A, ENSG00000254197, AC100803.3, ENSG00000289263, LOC124900270, MROH5, LOC124902031, ENSG00000253196, LY6D, AC083841.2, LY6S-AS1,
ENSG00000250115, LINC02990, PYCR3, ENSG00000181135, MIR937, ENSG00000204791, WDR97, MIR7112, AC233992.1, MIR6849, MIR1234, KIFC2, GPT, AL158832.1, AL161725.2, DMRT3, AL353614.1, KLF4P1, ENSG00000231967, RIC1, INCR1, ENSG00000223621, RANBP6, ENSG00000237158, LINC02851,
AL583805.2, RPL18AP11, ENSG00000234360, ENSG00000275130, AL353595.1, RN7SL849P, ENSG00000214121, AL159169.3, RNU6-14P, RPL31P42, PSMC3P1, RNU4-26P, MIR491, HACD4, AL353732.1, IFNA11P, LOC124900282, H3P30, ENSG00000227607, AL445623.1, LOC101929563, LINC03106, LRRC19, AL353746.1, ENSG00000229834,
KRT18P66, ENSG00000223421, LINC01243, MTATP6P30, TOPORS, ENSG00000288684, ENSG00000225693, AQP3, CYP4F26P, ENSG00000231991, TRBV24OR9-2, AL356489.3, ENSG00000226801, RNA5SP282, NUDT2, RN7SKP24, CNTFR, AL589645.1, PHF24, SPATA31G1, FAM221B, ENSG00000285645, ENSG00000290538, RN7SKP171, ENSG00000289295,
RNU7-124P, IGFBPL1, ENSG00000215165, VN1R48P, ENSG00000180071, ENSG00000229273, GLIDR, ENSG00000183148, BX664727.3, ENSG00000291287, PTGER4P2-CDK2AP2P2, LOC124902333, ENSG00000276386, ANKRD20A1, PGM5, PIP5K1B, RNU2-5P, MIR204, ENSG00000229814, LOC100420790, ENSG00000233933, RNA5SP286, ENSG00000278040, PCSK5, ENSG00000277320,
AL353637.2, ENSG00000233526, ENSG00000234819, LNCARSR, ENSG00000260564, RPS19P6, SPATA31D2P, ENSG00000290551, AL353774.1, GKAP1, LOC124900638, ENSG00000235298, LOC101927575, SLC28A3-AS1, SLC28A3, ENSG00000228095, AL354897.2, ENSG00000234460, ENSG00000290883, ENSG00000238110, ENSG00000275017, LINC02843, BX470209.2, LOC101927847, LINC01501,
AL355607.1, ENSG00000233081, BEND3P2, ENSG00000290645, ASPN, AL157827.2, LOC100419515, ALOX15P2, SUSD3, BARX1, BARX1-DT, MIRLET7F1, MIRLET7A1, SLC71A2, AL354893.2, ENSG00000223849, ENSG00000229345, AL354861.2, RNU2-46P, ENSG00000225194, SLC71A3P, ENSG00000197214, ENSG00000159712, ENSG00000235494, ENSG00000228957,
ANP32B, LOC102724684, ENSG00000229338, RN7SL794P, ENSG00000277465, RNF20, ENSG00000232242, ENSG00000242111, OR13C5, NIPSNAP3B, TAL2, ENSG00000232486, AL451140.1, AL359552.1, ENSG00000213558, ENSG00000289987, PPIAP88, ENSG00000231293, RPL36AP35, MIR7702, RPL32P22, ENSG00000250068, ENSG00000271631, SLC46A2, MUPP,
FAM225A, ENSG00000282897, TEX48, LOC101928748, PAPPA, AL137024.1, ASTN2-AS1, SNORA70C, RPL10P3, RN7SKP125, LOC105376244, LOC102724929, PSMD5, STOM, LOC102723324, OR1H1P, OR1L4, ENSG00000261094, MIR600HG, ENSG00000237336, NR6A1, RNU4-82P, ENSG00000214761, AL356309.2, ENSG00000279137,
LMX1B, LMX1B-DT, AL161908.2, ZBTB34, ANGPTL2, ENG, ST6GALNAC4, AL356481.3, PKN3, ENSG00000236146, ENSG00000226355, AL353803.2, NTMT1, C9orf50, PRRX2, PTGES, GPRACR, HMCN2, RN7SL665P, ENSG00000289933, RPL37P17, LOC124900284, RNU6-881P, ENSG00000291303, AL358781.1,
ENSG00000230289, AL445645.1, BRD3OS, ENSG00000279929, AL669970.3, AL669970.2, LOC105376314, ENSG00000279935, CARD9, ENSG00000289701, LCN10, ENSG00000204003, LCN6, MIR4292, ENSG00000213590, FUT7, SLC34A3, STPG3-AS1, TOR4A, ENSG00000270259, ENSG00000290588, ENSG00000290585, MT-CO1, MT-TW, MT-TA,
MT-TN, MT-TC, MT-TY, AL672277.1, P2RY8, RPS27AP20, BX842570.1, LOC124900497, ENSG00000285896, HCCS, HCCS-DT, FAM9CP1, MIR548AX, ENSG00000229083, ENSG00000233357, VEGFD, ENSG00000288680, ENSG00000227873, MIR23C, CNKSR2, LOC124905258, ENSG00000288832, RNU6-266P, MAGEB18, ENSG00000224589,
AC112495.1, RNA5SP500, MAGEB1, ENSG00000276940, NR0B1, DMD, ENSG00000233928, AL591378.1, RNU6-641P, LANCL3, SRPX, LOC124905176, ENSG00000227988, ENSG00000289127, AL592164.2, RNU7-164P, MED14, ENSG00000234636, ENSG00000189145, AC092268.2, ENSG00000225238, ENSG00000233033, MAOB, DUSP21, AC136489.1,
MIR221, LOC124900502, ENSG00000236751, ENSG00000270499, NDUFB11, RBM10, TIMP1, MIR4769, ZNF630, AC244636.3, PORCN, PORCN-DT, VN1R110P, AC231533.1, RNU6-29P, ACAA2P1, SLC35A2, CCDC120, ENSG00000289245, MAGIX, CCDC22, ENSG00000230216, PAGE1, USP27X-DT, USP27X,
RNU6-935P, SHROOM4, ENSG00000228827, TPMTP3, ENSG00000224556, FAM156A, TSPYL2, AL591212.1, FAM120C, ENSG00000278283, ENSG00000227486, SPIN2B, AL022157.1, ZXDA, LOC128031833, AMER1, ZC3H12B, ENSG00000230039, AL157700.1, ENSG00000228328, YIPF6, ENSG00000289038, ENSG00000213740, PJA1, MIR676,
ENSG00000235382, TRAPPC2LP1, GDPD2, LOC105373244, RNU1-56P, MED12, TAF1, CITED1, NAP1L6P, XIST, ENSG00000277577, ENSG00000291306, ENSG00000223650, MIR421, MIR374B, MIR374C, RLIM, NEXMIF, ZDHHC15, MIR325HG, TAF9B, LPAR4, ITM2A, TENT5D, CHMP1B2P,
ENSG00000232735, ENSG00000283446, ENSG00000276391, DACH2, CPXCR1, ENSG00000227581, AL022151.1, DIAPH2, PCDH19, SRPX2, LOC124900498, CENPI, DRP2, ENSG00000183911, GLA, HNRNPH2, ARMCX6, NXF4, ENSG00000224692, TMEM31, TMSB15B, ENSG00000231728, ENSG00000288597, ENSG00000225728, ENSG00000237319,
TMEM164, LOC107985651, ENSG00000220541, LINC01285, RNU1-67P, NKRF, ENSG00000289864, SOWAHD, RNF113A, NDUFA1, RHOXF1P1, MIR3672, GRIA3, ENSG00000228466, LOC124900500, RPL7AP72, OCRL, UTP14A, ELF4, RAB33A, RBMX2, RNU1-115P, ENSG00000227008, ENSG00000224908, MIR450A1,
MIR450A2, MIR450B, PABIR2, ETDC, ENSG00000229015, ENSG00000290806, RNA5SP515, CT45A11P, MAP7D3, LINC02931, LINC00632, RPL36AP52, AL031073.2, ENSG00000275508, SLITRK4, ENSG00000274579, MAGEA11, HMGB3, MIR452, RNU6-764P, MIR105-2, CETN2, ENSG00000229979, ENSG00000231600, PNMA6E,
NAA10, RENBP, PLXNA3, SNORA56, ENSG00000288258, RAB39B, CLIC2, VAMP7, AC006157.1, ENSG00000237701, TTTY12, RBMY2KP, ENSG00000232235, ENSG00000291032, ENSG00000236477, DPPA2P1, ENSG00000241859, ENSG00000235451, ENSG00000249606, ZNF839P1, LOC105377225, ENSG00000226042

Transcription factor: AR (androgen receptor)
